Organism: Mus musculus
Source: miEAA, miRBase Seed family mature

microRNAs (1):
mmu-miR-194-5p

microRNA set: GUAACAG
